Maintenance insomnia
Homo sapiens, Human Phenotype Ontology gene annotations

Individuals affected by abnormal difficulty in staying asleep tend to wake up at night and struggle to return to sleep. This condition typically involves spending more than 30 minutes awake during the night.

Identifier: HP:0031355
Synonyms: Difficulty staying asleep; Insomnia middle; Middle insomnia; Waking up several times during the night
Parent terms: is a Insomnia

Genes with this phenotype in their diseases (4):
- TRA2B (transformer 2 beta homolog): Ramond-Elliott neurodevelopmental syndrome (OMIM:621421, 3/3)
- KICS2 (KICSTOR subunit 2): autosomal recessive intellectual developmental disorder 83 (OMIM:621100, 1/1)
- SATB1 (SATB homeobox 1): KOHLSCHUTTER-TONZ SYNDROME-LIKE (OMIM:619229, 2/25)
- TM2D3 (TM2 domain containing 3): neurocardiorenal malformation syndrome (OMIM:621379, 2/2)
